cataract 47
Xenopus laevis, Alliance of Genome Resources disease annotations

A cataract that has material basis in heterozygous mutation in the SLC16A12 gene on chromosome 10q23, characterized by progressive juvenile cataract with microcornea.

Identifier: DOID:0070353
Synonyms: CJMG; CTRCT47; JUVENILE CATARACT-MICROCORNEA-RENAL GLUCOSURIA SYNDROME; juvenile cataract with microcornea; juvenile cataract with microcornea and glucosuria; SLC16A12-RELATED CONDITION
Parent terms: is a autosomal dominant disease; is a cataract; is a renal glycosuria
Evidence codes: IEA electronic annotation

Associated genes (2):
- slc16a12.L (solute carrier family 16 member 12 L homeolog): implicated via orthology, IEA based on SLC16A12 (Hsa)
- slc16a12.S (solute carrier family 16 member 12 S homeolog): implicated via orthology, IEA based on SLC16A12 (Hsa)
